TCF19 (transcription factor 19)
Homo sapiens, TFLink, small-scale evidence

Targets (1):
- CCNE1 (cyclin E1): inferred by curator [TRRUST]; PMID 29087512, 15051733
